# CAMKK-AMPK signaling cascade (GO:0061762)

Organism: Mus musculus
Source: miEAA, GO Annotations indirect mature

microRNAs (26):
mmu-miR-101b-3p mmu-miR-1195 mmu-miR-1199-5p mmu-miR-129-5p mmu-miR-139-5p mmu-miR-144-3p mmu-miR-19b-3p mmu-miR-291b-3p mmu-miR-3065-5p mmu-miR-3082-5p mmu-miR-3089-5p mmu-miR-340-5p mmu-miR-3473c mmu-miR-350-3p mmu-miR-363-5p mmu-miR-451a mmu-miR-5135 mmu-miR-665-3p mmu-miR-669f-3p mmu-miR-759 mmu-miR-804 mmu-miR-875-5p mmu-miR-876-5p mmu-miR-883a-3p mmu-miR-883b-3p
mmu-miR-9-5p
